hsa-miR-195-3p
Homo sapiens, DIANA-TarBase v9

Targets supported by HITS-CLIP (781):
ABCC5, ABR, ACAP2, ACAT1, ACSL3, ACTN2, ACTN4, ACTR3B, ACVR1, ACVR2A, ADAM9, ADGRG2, ADH5, ADNP2, ADSS2, AFG3L2, AGO2, AKAP11, ALG10B, ALMS1, AMD1, AMFR, AMIGO2, AMOTL1, AMOTL2,
ANAPC7, ANKHD1, ANKHD1-EIF4EBP3, ANKMY2, ANKRD11, ANKRD18A, ANO10, ANP32A, ANP32B, ANP32E, ANXA2, AP1G1, AP1M1, AP3S1, APEH, APLP2, APPBP2, ARFGEF1, ARFGEF2, ARHGAP11A, ARHGAP11A-SCG5, ARHGAP12, ARHGAP32, ARHGAP5, ARHGEF12,
ARID1B, ARID2, ARID4B, ARMCX2, ARNT, ARRDC4, ASAP2, ASH1L, ATAD2, ATF4, ATG13, ATG4C, ATP1B3, ATP2A2, ATP5F1A, ATP5MC3, ATP6V1H, ATXN2, B3GALNT1, B4GALT1, BAG3, BAG4, BAZ1B, BAZ2A, BAZ2B,
BBX, BCL11A, BCL11B, BCL9L, BCLAF1, BDKRB2, BICD1, BIRC6, BLTP2, BLZF1, BMI1, BPNT2, BPTF, BRCA1, BRI3BP, BRPF3, BRWD1, BTAF1, BTRC, C1orf198, C2CD2L, C2CD3, C2CD5, C6orf163, CAD,
CALM1, CALM3, CAMK2G, CAMSAP2, CAND1, CAPZA1, CARM1, CAVIN2, CBX5, CCDC50, CCNB1, CCNB2, CCND1, CCND2, CCNG1, CCNK, CCT8, CD226, CDC40, CDC42SE2, CDK6, CDYL2, CELF1, CELSR2, CEP350,
CEP85L, CEPT1, CERS2, CHD9, CKAP2, CLASP2, CLINT1, CLPX, CLTC, CNBP, CNOT1, COASY, COG5, COL12A1, COL14A1, COL1A1, COMMD3-BMI1, COQ7, COX6C, COX7C, CPEB2, CPSF3, CPSF6, CRADD, CSE1L,
CSNK2A2, CTDSPL, CTDSPL2, CTNNAL1, CTNND2, CUL2, CUL3, CUL4B, CUX1, CYP26B1, DBF4, DCBLD2, DDB1, DDR1, DDX3X, DDX5, DDX6, DENND4B, DHTKD1, DHX29, DHX36, DHX40, DIP2B, DLD, DMXL1,
DNA2, DNAJB11, DNAJC14, DNM1L, DNMT1, DPH2, DPP6, DPY19L1, DSEL, DSTN, DUSP22, DYNC1H1, EARS2, ECPAS, ECT2, EDC3, EDN1, EEA1, EFNB2, EFR3A, EGR1, EHBP1, EHBP1L1, EIF1AY, EIF2AK1,
EIF2S3B, EIF3L, EIF4A1, EIF4A2, EIF4A3, EIF5, ELOA, EMP2, EN2, ENOSF1, ENSG00000250424, ENSG00000266086, ENSG00000267740, ENSG00000283761, ENSG00000283765, ENSG00000284057, ENSG00000288698, ENSG00000289720, EP300, EPC2, EPHA4, ERC1, ERH, ERMP1, ERP44,
ESD, FAM114A1, FAM120A, FAM133B, FAM91A1, FANCI, FARSB, FBN2, FBXO11, FBXO21, FBXO3, FBXO30, FBXO34, FBXO42, FBXW7, FEM1C, FERMT2, FLOT2, FNBP4, FRMD6, FUT8, G3BP1, G3BP2, GALNT2, GALNT3,
GALNT7, GAS2L3, GATAD2B, GCH1, GDI1, GEMIN4, GFM1, GGNBP2, GHITM, GLCCI1, GLS, GMFB, GNAI1, GNAS, GNG3, GNPTAB, GPR107, GPR180, GREB1, GSPT1, GTF2F2, GTPBP8, HADHB, HAPSTR1, HCFC2,
HEATR1, HEATR6, HECTD1, HELQ, HELZ, HERC1, HERC2, HERC4, HIF1A, HIF1AN, HIPK1, HIPK2, HIPK3, HMCN1, HNRNPA2B1, HNRNPAB, HNRNPC, HNRNPD, HNRNPK, HNRNPR, HNRNPUL1, HOMER1, HP1BP3, HS2ST1, HSP90AB1,
HSP90B1, HSPA8, HUWE1, ICMT, IDE, IGF1R, IGFBP2, IKBIP, INMT-MINDY4, INPP4A, INPP5F, INSIG1, IQCJ-SCHIP1, IQGAP1, IREB2, IRS1, IRS2, ITCH, ITGA2, ITPRID2, ITPRIPL2, KANSL1, KAT6A, KCNMA1, KDM3A,
KDM3B, KDM5B, KIDINS220, KIF21A, KIF3B, KIT, KLF11, KLF3, KLF5, KLF7, KLHL24, KLHL29, KMT2A, KMT2C, KMT2D, KMT5A, KMT5B, KPNA1, KPNA4, KPNA6, KRT80, LARP4, LARP4B, LARS1, LEPROT,
LGALS8, LMAN2L, LOC128125822, LRRC36, LRRC7, LRRC9, LRTM3, LTN1, MACF1, MAGI1, MAML2, MAN2A1, MAP10, MAP1B, MAP3K20, MAP4K3, MAP4K4, MAPK1, MAPKAPK5, MARCHF7, MATCAP1, MBNL1, MCM7, MDM2, MDM4,
MED13, MED13L, MED17, MEF2A, MET, METAP2, MGA, MIDN, MIER3, MINDY3, MINDY4, MMP16, MMUT, MOAP1, MOGS, MORF4L1, MORF4L2, MPRIP, MRPL3, MSANTD4, MSH6, MTCL2, MTERF2, MTF2, MTUS1,
MTX2, MXI1, MYC, MYO1B, MYOZ2, MZT1, NAA30, NAB1, NARS1, NBEA, NBEAL1, NCAM2, NCBP2, NCEH1, NCKAP1, NCOA1, NCOA4, NCOR1, NDFIP2, NDUFA11, NDUFV2, NEO1, NF1, NFATC2, NGLY1,
NIPBL, NKRF, NLGN4X, NNMT, NOCT, NOTCH2, NR4A2, NRBF2, NRBP1, NRDE2, NSD1, NUCKS1, NUDT4, NUFIP2, NUMBL, NUP155, NVL, OBSL1, ODC1, OGT, OPA1, ORC4, OSR2, OTUD3, OTULIN,
OXR1, P4HA1, PABPC1, PAK2, PALS1, PAN2, PANK1, PANK3, PARL, PAX9, PAXBP1, PCDH17, PCM1, PCMT1, PDCD10, PDCD4, PDIA3, PDK3, PDS5A, PDZD8, PEX13, PGM3, PHAX, PHC2, PHF21B,
PHF3, PHF6, PHYHIPL, PIK3C2B, PIK3C3, PIK3R1, PITRM1, PJA2, PLK4, PNLIP, PNLIPRP1, POGZ, POLR3K, POM121C, POSTN, POU2F1, PPAT, PPDPF, PPIC, PPID, PPM1K, PPP1R10, PPP1R12A, PPP1R7, PPP2R2A,
PPP2R5A, PPP6C, PPT2, PPTC7, PRDM4, PRDX6, PRELID1, PREPL, PREX1, PRIM1, PRMT9, PRPF8, PRR12, PRRC1, PRRC2B, PRRC2C, PSAT1, PSD3, PSMA4, PSMB2, PSMB4, PSMC2, PSMC6, PSMD14, PTP4A1,
PTPN11, PTPN12, PTPN13, PTPN14, PTPRZ1, PUM2, PURA, PURB, PUS7L, QKI, R3HDM1, RAB21, RAB22A, RAB3D, RACGAP1, RAD21, RAD51C, RALBP1, RAMAC, RANBP2, RARS1, RASAL2, RBBP6, RBM22, RC3H2,
RCOR1, REEP3, RFWD3, RHOB, RLF, RLIG1, RLIM, RMDN2, RMND5A, RNF103, RNF139, RNF141, RNF19A, RNF20, ROCK1, ROCK2, RPAP3, RPL11, RPL13, RPLP1, RPRD2, RPS24, RPS6KB1, RRAGD, SAMTOR,
SBNO1, SC5D, SCAF8, SCHIP1, SDC3, SDHB, SEC14L1, SEC22B, SEC23IP, SEC24B, SEC61B, SECISBP2L, SELENOK, SENP3-EIF4A1, SENP8, SERBP1, SERPINB6, SESN3, SETD5, SF3B1, SF3B2, SF3B3, SFXN1, SHISAL2B, SHPRH,
SHROOM3, SIKE1, SIRT1, SIX4, SLC16A1, SLC17A5, SLC20A1, SLC20A2, SLC25A4, SLC2A4RG, SLC30A7, SLC35B4, SLC44A1, SLC4A7, SLC5A3, SLC71A1, SLC7A6, SLITRK1, SLK, SMAD5, SMARCA1, SMARCA2, SMARCA5, SMARCD1, SMC2,
SMC6, SMG1, SNX2, SOCS5, SON, SOX11, SOX5, SPECC1L, SPECC1L-ADORA2A, SPG7, SPIN1, SPIN2A, SPIRE1, SPOPL, SPPL3, SPRTN, SPTAN1, SPTY2D1, SREBF2, SRP68, SRRM2, SRSF1, SRSF7, STC1, STIL,
STRAP, STRN3, STX3, SUB1, SUCLA2, SUCO, SULF2, SUN1, SUPT5H, SUPT7L, SUV39H2, SYNCRIP, TAF15, TAOK1, TATDN1, TBCK, TBK1, TCF4, TCP1, TDRD7, TENT4A, TGFBR1, TGS1, THBS1, THUMPD3,
TIMP2, TJP1, TLCD3A, TLCD5, TLK1, TM9SF2, TMED10, TMED5, TMEM130, TMEM170A, TMEM248, TMEM268, TNPO1, TOP2B, TPR, TPT1, TRAM1, TRAPPC9, TRIM33, TRIM44, TRIM59-IFT80, TRIP11, TRIP13, TRMT5, TRPM7,
TRRAP, TSC22D2, TSNAX, TSNAX-DISC1, TSPAN14, TTC1, TTC21B, TTN, TUBD1, TXNDC17, TXNRD1, UACA, UAP1, UBE2E2, UBE2J1, UBE2V2, UBE3A, UBE3C, UBE4A, UBL3, UBQLN1, UBQLN2, UBR3, UBR4, UBXN4,
UCHL3, UGGT1, URB2, USO1, USP13, USP14, USP32, USP34, USP46, USP48, USP6, USP7, USP9X, UTP20, UTRN, VCP, VCPIP1, VEGFC, VMP1, VPS37A, VRK1, WASHC4, WDCP, WDR48, WDR62,
WEE1, XPO1, XRN2, YAP1, YTHDF3, YWHAG, YWHAZ, ZBED8L, ZBTB18, ZBTB39, ZBTB41, ZC3H4, ZC3H7A, ZDHHC20, ZFP14, ZIC5, ZMIZ1, ZMYM2, ZNF106, ZNF148, ZNF26, ZNF292, ZNF431, ZNF462, ZNF493,
ZNF507, ZNF513, ZNF567, ZNF577, ZNF592, ZZZ3

Targets supported by HITS-CLIP, PAR-CLIP (2):
- RPS6 (ribosomal protein S6)
- CBX3 (chromobox 3)

Targets supported by PAR-CLIP (13):
- POLR3F (RNA polymerase III subunit F)
- PATL1 (PAT1 homolog 1, processing body mRNA decay factor)
- TSPAN17 (tetraspanin 17)
- TP53INP1 (tumor protein p53 inducible nuclear protein 1)
- COX7A2 (cytochrome c oxidase subunit 7A2)
- MT-CO1 (mitochondrially encoded cytochrome c oxidase I)
- PSMD7 (proteasome 26S subunit, non-ATPase 7)
- ZFAND5 (zinc finger AN1-type containing 5)
- PABIR3 (PABIR family member 3)
- TNRC6A (trinucleotide repeat containing adaptor 6A)
- RSPRY1 (ring finger and SPRY domain containing 1)
- NFE2L1 (NFE2 like bZIP transcription factor 1)
- CDKN1A (cyclin dependent kinase inhibitor 1A)

Targets supported by qCLASH (1):
NAMPT
